# absent allantois

Organism: Mus musculus
Source: Mouse Genome Informatics, Mammalian Phenotype annotations of single-gene genotypes

missing fetal membrane which contributes to the formation of the umbilical cord and placenta

Genes whose perturbation gives this phenotype (29):
- Acvr1 (activin A receptor, type 1): Acvr1<tm1Bhr>/Acvr1<tm1Bhr> PMID:10479450; Acvr1<tm1Enl>/Acvr1<tm1Enl> PMID:10226013
- Afdn (afadin, adherens junction formation factor): Afdn<tm1Mrcr>/Afdn<tm1Mrcr> PMID:10469590; Afdn<tm1Ytk>/Afdn<tm1Ytk> PMID:10477764
- Bmp4 (bone morphogenetic protein 4): Bmp4<tm1Blh>/Bmp4<tm1Blh> PMID:10049358; Bmp4<tm2Blh>/Bmp4<tm2Blh> PMID:10049358
- Bmp8b (bone morphogenetic protein 8b): Bmp8b<tm1Blh>/Bmp8b<tm1Blh> PMID:10894154
- Ctdnep1 (CTD nuclear envelope phosphatase 1): Ctdnep1<tm1Ryn>/Ctdnep1<tm1Ryn> PMID:23469192; Ctdnep1<tm2Ryn>/Ctdnep1<tm2Ryn> PMID:23469192
- Ctnnb1 (catenin beta 1): Ctnnb1<tm1Max>/Ctnnb1<tm1Max> PMID:8582267
- Cubn (cubilin): Cubn<tm1Sarg>/Cubn<tm1Sarg> PMID:16787536
- Dab2 (disabled 2, mitogen-responsive phosphoprotein): Dab2<tm1.1Cpr>/Dab2<tm1.1Cpr> PMID:11927540
- Elof1 (ELF1 homolog, elongation factor 1): Elof1<tm1.1(KOMP)Vlcg>/Elof1<tm1.1(KOMP)Vlcg> PMID:31276560
- Gnpnat1 (glucosamine-phosphate N-acetyltransferase 1): Gnpnat1<tm1Mak>/Gnpnat1<tm1Mak> PMID:11013212
- Gt(ROSA)26Sor (gene trap ROSA 26, Philippe Soriano): Gt(ROSA)26Sor<tm4(tetO-RNAi:T)Bgh>/Gt(ROSA)26Sor<+> PMID:20350929; Gt(ROSA)26Sor<tm5(tetO-RNAi:T)Bgh>/Gt(ROSA)26Sor<+> PMID:20350929
- Hnf4a (hepatic nuclear factor 4, alpha): Hnf4a<tm1Dnl>/Hnf4a<tm1Dnl> PMID:7958910
- Ldb1 (LIM domain binding 1): Ldb1<tm1Lmgd>/Ldb1<tm1Lmgd> PMID:12490556
- Lin9 (lin-9 DREAM MuvB core complex component): Lin9<Gt(RRI306)Byg>/Lin9<Gt(RRI306)Byg> PMID:20404087
- Mrpl22 (mitochondrial ribosomal protein L22): Mrpl22<tm1b(KOMP)Mbp>/Mrpl22<tm1b(KOMP)Mbp> PMID:32376682
- Mrpl3 (mitochondrial ribosomal protein L3): Mrpl3<em1(IMPC)J>/Mrpl3<em1(IMPC)J> PMID:32376682
- Mrpl44 (mitochondrial ribosomal protein L44): Mrpl44<em1(IMPC)J>/Mrpl44<em1(IMPC)J> PMID:32376682
- Mrps18c (mitochondrial ribosomal protein S18C): Mrps18c<tm1.1(KOMP)Vlcg>/Mrps18c<tm1.1(KOMP)Vlcg> PMID:32376682
- Mrps22 (mitochondrial ribosomal protein S22): Mrps22<tm1.1(KOMP)Vlcg>/Mrps22<tm1.1(KOMP)Vlcg> PMID:32376682
- Nhlrc2 (NHL repeat containing 2): Nhlrc2<tm1a(KOMP)Wtsi>/Nhlrc2<tm1a(KOMP)Wtsi> PMID:35258166
- Nodal (nodal growth differentiation factor): Nodal<TgR(MPSVNeo)413.dRob>/Nodal<TgR(MPSVNeo)413.dRob> PMID:1879365
- Prkci (protein kinase C, iota): Prkci<tm1Ltg>/Prkci<tm1Ltg> PMID:23690951; Prkci<tm1.1Rfar>/Prkci<tm1.1Rfar> PMID:23690951
- Rbm14 (RNA binding motif protein 14): Rbm14<em1Wli>/Rbm14<em1Wli> PMID:31794640
- Slc31a1 (solute carrier family 31, member 1): Slc31a1<tm1Jgt>/Slc31a1<tm1Jgt> PMID:11391004
- Smad2 (SMAD family member 2): Smad2<tm1Cxd>/Smad2<tm1Cxd> PMID:9689088; Smad2<tm1Enl>/Smad2<+> PMID:9655392
- T (brachyury, T-box transcription factor T): T<Wis>/T<Wis> PMID:12140191
- Taf13 (TATA-box binding protein associated factor 13): Taf13<em1(IMPC)J>/Taf13<em1(IMPC)J> PMID:38593904
- Tfap2c (transcription factor AP-2, gamma): Tfap2c<tm1Will>/Tfap2c<tm1Will> PMID:12015300
- Wnt3 (WNT family member 3): Wnt3<tm1Brd>/Wnt3<tm1Brd> PMID:10431240

Identifier: MP:0003087
Parent terms: is a abnormal allantois morphology
